GO term: aminoacyl-tRNA deacylase activity
Species: Escherichia coli K-12
Database: Gene Ontology annotations
Description: The hydrolysis of an incorrectly aminoacylated tRNA.
Identifier: GO:0002161
Synonyms: aminoacyl-tRNA editing activity
Parent terms: is a carboxylic ester hydrolase activity; is a catalytic activity, acting on a tRNA; is a deacylase activity
Child terms with annotated genes: Ser-tRNA(Ala) deacylase activity (2); Ala-tRNA(Pro) deacylase activity (1); Cys-tRNA(Pro) deacylase activity (1); D-aminoacyl-tRNA deacylase activity (1); Gly-tRNA(Ala) deacylase activity (1)
Aspect: molecular function
Evidence codes: IBA biological aspect of ancestor; IDA direct assay; IEA electronic annotation; IMP mutant phenotype

Genes annotated directly (9):
- alaS (alanine--tRNA ligase/DNA-binding transcriptional repressor): enables, IMP PMID:12554667; IDA PMID:18172502; IBA
- dtd (D-aminoacyl-tRNA deacylase): enables, IDA PMID:10383414; IDA PMID:28362257; IEA
- ileS (isoleucine--tRNA ligase): enables, IEA
- leuS (leucine--tRNA ligase): enables, IEA
- proS (proline--tRNA ligase): enables, IEA
- thrS (threonine--tRNA ligase): enables, IDA PMID:11136973
- valS (valine--tRNA ligase): enables, IDA PMID:20498377; IEA
- ybaK (Cys-tRNA(Pro)/Cys-tRNA(Cys) deacylase YbaK): enables, IDA PMID:15886196; IMP PMID:15886196; IEA
- yeaK (mischarged aminoacyl-tRNA deacylase): enables, IDA PMID:25918376; IEA
